Organism: Canis lupus familiaris
Source: Gene Ontology annotations
Aspect: biological process
Evidence codes: IEA electronic annotation

Genes annotated directly: involved in, IEA (4):
LYG1, LYG2, PGLYRP1, PGLYRP2

GO term: peptidoglycan catabolic process
The chemical reactions and pathways resulting in the breakdown of peptidoglycans, any of a class of glycoconjugates found in bacterial cell walls and consisting of long glycan strands of alternating residues of beta-(1,4) linked N-acetylglucosamine and N-acetylmuramic acid, cross-linked by short peptides.
Identifier: GO:0009253
Synonyms: murein catabolic process; murein catabolism; peptidoglycan breakdown; peptidoglycan catabolism; peptidoglycan degradation
Parent terms: is a peptidoglycan metabolic process; is a glycosaminoglycan catabolic process
